G-quadruplex DNA binding
Homo sapiens, Harmonizome dataset GO Molecular Function Annotations 2023

Interacting selectively and non-covalently with G-quadruplex DNA structures, in which groups of four guanines adopt a flat, cyclic Hoogsteen hydrogen-bonding arrangement known as a guanine tetrad. The stacking of guanine tetrads results in G-quadruplex DNA structures. G-quadruplex DNA can form under physiological conditions from some G-rich sequences, such as those found in telomeres, immunoglobulin switch regions, gene promoters, fragile X repeats, and the dimerization domain in the human immunodeficiency virus (HIV) genome. (Gene Ontology, GO_0051880)

Link: http://amigo.geneontology.org/amigo/term/GO:0051880
Set type: molecular function
Association: gene-molecular function associations from curated gene annotations
Measurement: association by literature curation

Genes (10):
- WRN (WRN RecQ like helicase)
- CNBP (CCHC-type zinc finger nucleic acid binding protein)
- LONP1 (lon peptidase 1, mitochondrial)
- XRN1 (5'-3' exoribonuclease 1)
- POT1 (protection of telomeres 1)
- BLM (BLM RecQ like helicase)
- DDX11 (DEAD/H-box helicase 11)
- RAD50 (RAD50 double strand break repair protein)
- DHX36 (DEAH-box helicase 36)
- NME2 (NME/NM23 nucleoside diphosphate kinase 2)
